Sterkiella nova: curated Gene Ontology annotations
Source: UniProt-GOA
Evidence codes: IDA direct assay; IMP mutant phenotype; IPI physical interaction; ISS sequence or structural similarity

telomere capping (biological process, GO:0016233)
- MAC-41A (Telomere-binding protein subunit beta): involved in, IMP PMID:17082188
- MAC-56A (Telomere-binding protein subunit alpha): involved in, IMP PMID:17082188

protein-containing complex (cellular component, GO:0032991)
- MAC-41A: part of, IMP PMID:9201953
- MAC-56A: part of, IDA PMID:9201953

telomere cap complex (cellular component, GO:0000782)
- MAC-41A: part of, IMP PMID:17082188
- MAC-56A: part of, IMP PMID:17082188

ATP hydrolysis activity (molecular function, GO:0016887)
- MIC-ACT-1 (Actin, cytoplasmic): enables, ISS
- P12715 (Actin, cytoplasmic): enables, ISS

phosphoglycerate kinase activity (molecular function, GO:0004618)
- PGK (Phosphoglycerate kinase): enables, ISS

protein binding (molecular function, GO:0005515)
- MAC-41A: enables, IPI with UniProtKB:P29549 PMID:17082188; enables, IPI with UniProtKB:P29549 PMID:9201953
- MAC-56A: enables, IPI with UniProtKB:P16458 PMID:17082188; enables, IPI with UniProtKB:P16458 PMID:9201953

single-stranded telomeric DNA binding (molecular function, GO:0043047)
- MAC-41A: enables, IMP PMID:17082188
- MAC-56A: enables, IMP PMID:17082188
